Human gammaherpesvirus 4 BFLF2 protein (gene: BFLF2)
Homo sapiens, Enrichr library Virus-Host PPI P-HIPSTer 2020

Set type: human proteins that interact, or are predicted to interact, with a virus or viral protein
Resource: http://phipster.org/

Genes (16):
- STAT1 (signal transducer and activator of transcription 1)
- YWHAB (tyrosine 3-monooxygenase/tryptophan 5-monooxygenase activation protein beta)
- YWHAG (tyrosine 3-monooxygenase/tryptophan 5-monooxygenase activation protein gamma)
- SFN (stratifin)
- YWHAQ (tyrosine 3-monooxygenase/tryptophan 5-monooxygenase activation protein theta)
- GRB2 (growth factor receptor bound protein 2)
- ATM (ATM serine/threonine kinase)
- YWHAE (tyrosine 3-monooxygenase/tryptophan 5-monooxygenase activation protein epsilon)
- STAT3 (signal transducer and activator of transcription 3)
- YWHAZ (tyrosine 3-monooxygenase/tryptophan 5-monooxygenase activation protein zeta)
- BRCA1 (BRCA1 DNA repair associated)
- SRC (SRC proto-oncogene, non-receptor tyrosine kinase)
- RBL1 (RB transcriptional corepressor like 1)
- EZR (ezrin)
- RB1 (RB transcriptional corepressor 1)
- YWHAH (tyrosine 3-monooxygenase/tryptophan 5-monooxygenase activation protein eta)
